# Fibroblast, Skeletal muscle

Organism: Mus musculus
Source: CellMarker 2.0
Tissue: Skeletal muscle
Condition: normal

Marker genes (1):
- Pdgfra (platelet derived growth factor receptor, alpha polypeptide): experiment (PMID 33244879)

Cell Ontology: CL:0000057
Papers: Single-cell RNA sequencing and lipidomics reveal cell and lipid dynamics of fat infiltration in skeletal muscle. Journal of cachexia, sarcopenia and muscle 2020 (PMID 33244879)
